# spermatogenic failure 102

Organism: Mus musculus
Source: Alliance of Genome Resources disease annotations
Evidence codes: IEA electronic annotation

A spermatogenic failure characterized by male infertility due to oligoasthenoteratozoospermia with sperm in reduced concentration that are immotile due to multiple morphologic abnormalities of the flagella, including absent, short, coiled, and irregular-caliber flagella that has material basis in homozygous mutation in the CFAP206 gene on chromosome 6q15.

Associated genes (1):
- Cfap206 (cilia and flagella associated protein 206): implicated via orthology, IEA based on CFAP206 (Hsa)

Identifier: DOID:0070731
Synonyms: SPGF102
Parent terms: is a autosomal recessive disease; is a spermatogenic failure
